# abnormal forelimb stylopod morphology

Organism: Mus musculus (genes given as human orthologs)
Source: Harmonizome dataset MPO Gene-Phenotype Associations
Set type: phenotype
Association: gene-phenotype associations from phenotyping studies of knockout mice
Measurement: association by various assays depending on phenotype

any structural anomaly of the proximal element of the forelimb including the humerus (Mammalian Phenotype Ontology, MP_0003854)

Genes (65):
- ACAN (aggrecan)
- AMER1 (APC membrane recruitment protein 1)
- BLZF1 (basic leucine zipper nuclear factor 1)
- BMP5 (bone morphogenetic protein 5)
- BMPER (BMP binding endothelial regulator)
- BPNT2 (3'(2'), 5'-bisphosphate nucleotidase 2)
- CACNA1S (calcium voltage-gated channel subunit alpha1 S)
- CDKN1C (cyclin dependent kinase inhibitor 1C)
- COL1A1 (collagen type I alpha 1 chain)
- COL2A1 (collagen type II alpha 1 chain)
- CPAP (centrosome assembly and centriole elongation protein)
- CSGALNACT1 (chondroitin sulfate N-acetylgalactosaminyltransferase 1)
- DUSP3 (dual specificity phosphatase 3)
- DYM (dymeclin)
- EVC (EvC ciliary complex subunit 1)
- FGF10 (fibroblast growth factor 10)
- FGF9 (fibroblast growth factor 9)
- FGFR3 (fibroblast growth factor receptor 3)
- FOXC1 (forkhead box C1)
- GDF5 (growth differentiation factor 5)
- GLI2 (GLI family zinc finger 2)
- GLI3 (GLI family zinc finger 3)
- GSC (goosecoid homeobox)
- HOXC8 (homeobox C8)
- HOXD9 (homeobox D9)
- HSPG2 (heparan sulfate proteoglycan 2)
- IFT172 (intraflagellar transport 172)
- IHH (Indian hedgehog signaling molecule)
- IL6ST (interleukin 6 cytokine family signal transducer)
- INPP4B (inositol polyphosphate-4-phosphatase type II B)
- LEP (leptin)
- MMP14 (matrix metallopeptidase 14)
- MMP16 (matrix metallopeptidase 16)
- NABP2 (nucleic acid binding protein 2)
- NBR1 (NBR1 autophagy cargo receptor)
- NPR2 (natriuretic peptide receptor 2)
- NSUN2 (NOP2/Sun RNA methyltransferase 2)
- OSTM1 (osteoclastogenesis associated transmembrane protein 1)
- PAPPA2 (pappalysin 2)
- PAX1 (paired box 1)
- PDS5B (PDS5 cohesin associated factor B)
- PGR (progesterone receptor)
- PHEX (phosphate regulating endopeptidase X-linked)
- PHOSPHO1 (phosphoethanolamine/phosphocholine phosphatase 1)
- PKDCC (protein kinase domain containing, cytoplasmic)
- POSTN (periostin)
- PRKG2 (protein kinase cGMP-dependent 2)
- PTHLH (parathyroid hormone like hormone)
- ROR2 (ROR family WNT receptor 2)
- RPL38 (ribosomal protein L38)
- RUNX2 (RUNX family transcription factor 2)
- SCX (scleraxis bHLH transcription factor)
- SHH (sonic hedgehog signaling molecule)
- SMPD3 (sphingomyelin phosphodiesterase 3)
- SOCS2 (suppressor of cytokine signaling 2)
- SOX9 (SRY-box transcription factor 9)
- SP8 (Sp8 transcription factor)
- TBX15 (T-box transcription factor 15)
- TGFB2 (transforming growth factor beta 2)
- TGFBR3 (transforming growth factor beta receptor 3)
- TP63 (tumor protein p63)
- VKORC1 (vitamin K epoxide reductase complex subunit 1)
- WNT5A (Wnt family member 5A)
- WNT7A (Wnt family member 7A)
- XYLT1 (xylosyltransferase 1)

Link: http://www.informatics.jax.org/searches/Phat.cgi?id=MP:0003854
